GO term: regulation of neurotransmitter secretion
Species: Homo sapiens
Database: Gene Ontology annotations
Description: Any process that modulates the frequency, rate or extent of the regulated release of a neurotransmitter from a cell.
Identifier: GO:0046928
Parent terms: is a modulation of chemical synaptic transmission; is a regulation of neurotransmitter transport; is a regulation of secretion by cell
Regulates: regulates neurotransmitter secretion
Child terms with annotated genes: positive regulation of neurotransmitter secretion (19); regulation of acetylcholine secretion, neurotransmission (4); negative regulation of neurotransmitter secretion (7); regulation of glutamate secretion, neurotransmission (5); regulation of spontaneous neurotransmitter secretion (2); regulation of synaptic vesicle exocytosis (46)
Aspect: biological process
Evidence codes: IBA biological aspect of ancestor; IDA direct assay; IEA electronic annotation; IMP mutant phenotype; ISS sequence or structural similarity; NAS non-traceable author statement; TAS traceable author statement

Genes annotated directly (11):
- CAMK2A (calcium/calmodulin dependent protein kinase II alpha): involved in, ISS
- CHRNB4 (cholinergic receptor nicotinic beta 4 subunit): involved in, NAS PMID:11742001
- FMR1 (fragile X messenger ribonucleoprotein 1): involved in, ISS
- HCRT (hypocretin neuropeptide precursor): involved in, IBA; IEA
- KCNMB4 (potassium calcium-activated channel subfamily M regulatory beta subunit 4): involved in, TAS PMID:10692449
- MCTP1 (multiple C2 and transmembrane domain containing 1): involved in, ISS; IBA
- MEF2C (myocyte enhancer factor 2C): involved in, ISS
- RIMS1 (regulating synaptic membrane exocytosis 1): involved in, TAS PMID:15217342
- SNCAIP (synuclein alpha interacting protein): acts upstream of or within, IDA PMID:14506261
- SYN1 (synapsin I): involved in, TAS PMID:21563316
- TSPOAP1 (TSPO associated protein 1): involved in, IMP PMID:33539324

Genes annotated directly: involved in, IBA (6):
- CASK (calcium/calmodulin dependent serine protein kinase)
- DYSF (dysferlin)
- FER1L5 (fer-1 like family member 5)
- MCTP2 (multiple C2 and transmembrane domain containing 2)
- MYOF (myoferlin)
- OTOF (otoferlin)

Further genes annotated to more specific terms (62):
ADORA2A, BAIAP3, BGLAP, CACNA1B, CACNB4, CALM3, CDK5, CHRNA3, CSPG5, DTNBP1, DVL1, FBXL20, FBXO45, GGCX, GNAO1, GPER1, GPR151, GPR158, KMO, LRRK2, MICU3, NLGN1, NPY, P2RX1, P2RY1,
PNKD, PPFIA2, PPP3CA, PREPL, PRKCB, PRKCG, PRKN, RAB3A, RAB3GAP1, RAB5A, RAP1A, RAP1B, RAP1BL, RIMS2, RIMS3, RIMS4, SEPTIN5, SLC18A3, SLC30A1, SLC38A2, SLC4A8, SNAPIN, STX1A, STX1B, STXBP1,
SV2B, SV2C, SYT1, SYT11, SYT13, SYT2, SYT4, SYT5, SYT8, TACR2, VPS18, WNT7A
